WAY-321601
Homo sapiens, Probes & Drugs

Targets (5):
- ALDH1A1 (aldehyde dehydrogenase 1 family member A1): biochemical pActivity 4.55
- GRM1 (glutamate metabotropic receptor 1): biochemical pActivity 7.7; cellular pActivity 7.7
- HPGD (15-hydroxyprostaglandin dehydrogenase): biochemical pActivity 4.6
- HTT (huntingtin): biochemical pActivity 5.05
- KDM4E (lysine demethylase 4E): biochemical pActivity 4.5
